Relations of Homo sapiens YDJC in curated interaction databases, through Pathway Commons

YDJC interacts with ARSG (IntAct/BioGRID) [PMID 28514442, 33961781]; CDC16 (IntAct/BioGRID) [PMID 28514442, 33961781]; MOV10 (BioGRID) [PMID 22658674]; PCMT1 (IntAct/BioGRID) [PMID 26186194, 28514442, 33961781]; PPP2CA (BioGRID) [PMID 31485224].